# regulation of blood coagulation

Organism: Mus musculus
Source: Gene Ontology annotations
Aspect: biological process
Evidence codes: IEA electronic annotation; IMP mutant phenotype; ISO sequence orthology; ISS sequence or structural similarity

Any process that modulates the frequency, rate or extent of blood coagulation.

Genes annotated directly (10):
- Apoh (apolipoprotein H): acts upstream of or within, IMP (regulates blood coagulation) PMID:11145969
- Cav1 (caveolin 1, caveolae protein): involved in, IEA; ISO
- Ephb2 (Eph receptor B2): involved in, ISS; IEA; ISO
- F11 (coagulation factor XI): acts upstream of or within, IMP PMID:16533887
- F2r (coagulation factor II thrombin receptor): involved in, IEA; ISO
- F2rl1 (F2R like trypsin receptor 1): involved in, IEA; ISO
- Foxa2 (forkhead box A2): involved in, ISO
- Hrg (histidine-rich glycoprotein): involved in, IMP PMID:15869579; ISO
- Serpinc1 (serine (or cysteine) peptidase inhibitor, clade C (antithrombin), member 1): involved in, IEA
- Vkorc1 (vitamin K epoxide reductase complex, subunit 1): involved in, ISO

Further genes annotated to more specific terms (59):
- Cpb2 (carboxypeptidase B2)
- Tmprss6 (transmembrane serine protease 6)
- F7 (coagulation factor VII)
- Klkb1 (kallikrein B, plasma 1)
- Angpt2 (angiopoietin 2)
- Tbxa2r (thromboxane A2 receptor)
- Thbs1 (thrombospondin 1)
- S100a9 (S100 calcium binding protein A9 (calgranulin B))
- Ubash3b (ubiquitin associated and SH3 domain containing, B)
- F3 (coagulation factor III, tissue factor)
- Adtrp (androgen dependent TFPI regulating protein)
- Plat (plasminogen activator, tissue)
- Vtn (vitronectin)
- Hpse (heparanase)
- Prdx2 (peroxiredoxin 2)
- Tfpi (tissue factor pathway inhibitor)
- Sh2b3 (SH2B adaptor protein 3)
- Emilin2 (elastin microfibril interfacer 2)
- Vwf (Von Willebrand factor)
- F12 (coagulation factor XII (Hageman factor))
- Thbd (thrombomodulin)
- Gp1ba (glycoprotein 1b, alpha polypeptide)
- Plaur (plasminogen activator, urokinase receptor)
- Fga (fibrinogen alpha chain)
- Kng2 (kininogen 2)
- Plau (plasminogen activator, urokinase)
- Pdgfra (platelet derived growth factor receptor, alpha polypeptide)
- Psg23 (pregnancy-specific beta-1-glycoprotein 23)
- Adamts18 (ADAM metallopeptidase with thrombospondin type 1 motif 18)
- Pdgfb (platelet derived growth factor subunit B)
- Pdgfa (platelet derived growth factor, alpha)
- Tspan8 (tetraspanin 8)
- Nfe2l2 (nuclear factor, erythroid derived 2, like 2)
- Anxa2 (annexin A2)
- Cd9 (CD9 antigen)
- C1qtnf1 (C1q and tumor necrosis factor related protein 1)
- Prkg1 (protein kinase, cGMP-dependent, type I)
- Enpp4 (ectonucleotide pyrophosphatase/phosphodiesterase 4)
- Angpt1 (angiopoietin 1)
- Alox12 (arachidonate 12-lipoxygenase)
- Serpine1 (serine (or cysteine) peptidase inhibitor, clade E, member 1)
- Fgb (fibrinogen beta chain)
- Kng1 (kininogen 1)
- Anxa5 (annexin A5)
- F2 (coagulation factor II)
- Gp5 (glycoprotein 5 platelet)
- Apoe (apolipoprotein E)
- Prkcd (protein kinase C, delta)
- Ano6 (anoctamin 6)
- Plg (plasminogen)
- Fgg (fibrinogen gamma chain)
- Serpine2 (serine (or cysteine) peptidase inhibitor, clade E, member 2)
- St3gal4 (ST3 beta-galactoside alpha-2,3-sialyltransferase 4)
- Tmx1 (thioredoxin-related transmembrane protein 1)
- Ceacam1 (CEA cell adhesion molecule 1)
- Cd36 (CD36 molecule)
- Proc (protein C)
- Serpinf2 (serine (or cysteine) peptidase inhibitor, clade F, member 2)
- Tpsab1 (tryptase alpha/beta 1)

Identifier: GO:0030193
Parent terms: is a regulation of response to external stimulus; is a regulation of coagulation; is a regulation of wound healing; is a regulation of hemostasis
Regulates: regulates blood coagulation
Child terms with annotated genes: positive regulation of blood coagulation (26); negative regulation of blood coagulation (44); regulation of fibrinolysis (14)
